# L-2-aminoadipate:2-oxoglutarate transaminase activity

Organism: Gallus gallus
Source: Gene Ontology annotations
Aspect: molecular function
Evidence codes: IEA electronic annotation

Catalysis of the reaction: L-2-aminoadipate + 2-oxoglutarate = 2-oxoadipate + L-glutamate.

Genes annotated directly (1):
- AADAT (aminoadipate aminotransferase): enables, IEA

Identifier: GO:0047536
Synonyms: 2-aminoadipate aminotransferase activity; 2-aminoadipate transaminase activity
Parent terms: is a transaminase activity
